microRNA set: BCL7A
Species: Homo sapiens
Database: miEAA, miRTarBase mature

microRNAs (72):
- hsa-let-7b-5p
- hsa-miR-1237-5p
- hsa-miR-1251-3p
- hsa-miR-1252-5p
- hsa-miR-129-5p
- hsa-miR-1290
- hsa-miR-1293
- hsa-miR-151a-5p
- hsa-miR-151b
- hsa-miR-15a-5p
- hsa-miR-15b-5p
- hsa-miR-16-5p
- hsa-miR-195-5p
- hsa-miR-19a-3p
- hsa-miR-19b-3p
- hsa-miR-203a-3p
- hsa-miR-203a-5p
- hsa-miR-204-5p
- hsa-miR-205-3p
- hsa-miR-21-5p
- hsa-miR-211-5p
- hsa-miR-24-3p
- hsa-miR-29a-3p
- hsa-miR-3125
- hsa-miR-3131
- hsa-miR-3158-3p
- hsa-miR-328-5p
- hsa-miR-335-5p
- hsa-miR-363-5p
- hsa-miR-3680-3p
- hsa-miR-3916
- hsa-miR-3976
- hsa-miR-4446-5p
- hsa-miR-4447
- hsa-miR-4472
- hsa-miR-4483
- hsa-miR-4488
- hsa-miR-450b-5p
- hsa-miR-4533
- hsa-miR-455-3p
- hsa-miR-4697-5p
- hsa-miR-4747-5p
- hsa-miR-4755-5p
- hsa-miR-486-3p
- hsa-miR-5006-3p
- hsa-miR-507
- hsa-miR-5196-5p
- hsa-miR-557
- hsa-miR-611
- hsa-miR-623
- hsa-miR-6516-5p
- hsa-miR-6745
- hsa-miR-6748-5p
- hsa-miR-6756-5p
- hsa-miR-6758-5p
- hsa-miR-6766-5p
- hsa-miR-6769a-5p
- hsa-miR-6769b-5p
- hsa-miR-6795-5p
- hsa-miR-6803-5p
- hsa-miR-6828-5p
- hsa-miR-6846-5p
- hsa-miR-6848-5p
- hsa-miR-6856-5p
- hsa-miR-6859-5p
- hsa-miR-6885-5p
- hsa-miR-6887-5p
- hsa-miR-7109-5p
- hsa-miR-7113-5p
- hsa-miR-885-3p
- hsa-miR-92a-2-5p
- hsa-miR-9500
